Organism: Mus musculus
Source: miEAA, miRPathDB GO Molecular function mature

microRNAs (4):
mmu-miR-615-5p, mmu-miR-135b-5p, mmu-miR-135a-5p, mmu-miR-3964

microRNA set: protein domain specific binding
